positive regulation of mesenchymal cell proliferation
Xenopus laevis, Gene Ontology annotations

The process of activating or increasing the rate or extent of mesenchymal cell proliferation. Mesenchymal cells are loosely organized embryonic cells.

Identifier: GO:0002053
Synonyms: up regulation of mesenchymal cell proliferation; up-regulation of mesenchymal cell proliferation; upregulation of mesenchymal cell proliferation
Parent terms: is a positive regulation of cell population proliferation; is a regulation of mesenchymal cell proliferation
Regulates: positively regulates mesenchymal cell proliferation
Aspect: biological process
Evidence codes: ISA sequence alignment

Genes annotated directly (1):
- fgf9.S (fibroblast growth factor 9 S homeolog): acts upstream of or within, ISA PMID:16219985
